myelodysplastic syndrome
Xenopus laevis, Alliance of Genome Resources disease annotations

A bone marrow cancer that is characterized by under production of white blood cells, red blood cells and platelets.

Identifier: DOID:0050908
Synonyms: dysmyelopoietic syndrome; dysmyelopoietic syndromes; hematopoetic myelodysplasia; hematopoetic myelodysplasias; MDS; myelodysplastic syndromes
Parent terms: is a syndrome; is a bone marrow cancer
Child terms with annotated genes: paroxysmal nocturnal hemoglobinuria (7); AMED syndrome (1); alpha-thalassemia myelodysplasia syndrome (2); Refractory Anemia (20)
Evidence codes: IEA electronic annotation

Associated genes (71):
- arpc1b.S (actin related protein 2/3 complex subunit 1B S homeolog): implicated via orthology, IEA based on ARPC1B (Hsa)
- dnmt3a.L (DNA (cytosine-5-)-methyltransferase 3 alpha L homeolog): implicated via orthology, IEA based on DNMT3A (Hsa)
- srsf2.L (serine/arginine-rich splicing factor 2 L homeolog): implicated via orthology, IEA based on SRSF2 (Hsa)
- rap1gap.S (RAP1 GTPase activating protein S homeolog): marker via orthology, IEA based on RAP1GAP (Hsa)
- xrcc1.L (X-ray repair complementing defective repair in Chinese hamster cells 1 L homeolog): implicated via orthology, IEA based on XRCC1 (Hsa)
- ezh2.L (enhancer of zeste 2 polycomb repressive complex 2 subunit L homeolog): implicated via orthology, IEA based on EZH2 (Hsa)
- xrcc1.S (X-ray repair complementing defective repair in Chinese hamster cells 1 S homeolog): implicated via orthology, IEA based on XRCC1 (Hsa)
- ddx42.S (DEAD-box helicase 42 S homeolog): marker via orthology, IEA based on DDX42 (Hsa)
- dnmt3a.S (DNA (cytosine-5-)-methyltransferase 3 alpha S homeolog): implicated via orthology, IEA based on DNMT3A (Hsa)
- il1b.S (interleukin 1 beta S homeolog): marker via orthology, IEA based on IL1B (Hsa)
- cdkn2b.L (cyclin-dependent kinase inhibitor 2B L homeolog): implicated via orthology, IEA based on CDKN2B (Hsa)
- faslg.L (Fas ligand L homeolog): marker via orthology, IEA based on FASLG (Hsa)
- cflar.L (CASP8 and FADD like apoptosis regulator L homeolog): marker via orthology, IEA based on CFLAR (Hsa)
- plcb1.S (phospholipase C beta 1 S homeolog): implicated via orthology, IEA based on PLCB1 (Hsa) | marker via orthology, IEA based on PLCB1 (Hsa)
- cd40.S (CD40 molecule, TNF receptor superfamily member 5 S homeolog): marker via orthology, IEA based on CD40 (Hsa)
- asxl1.L (ASXL transcriptional regulator 1 L homeolog): implicated via orthology, IEA based on ASXL1 (Hsa)
- il1b.L (interleukin 1 beta L homeolog): marker via orthology, IEA based on IL1B (Hsa)
- tet2.S (tet methylcytosine dioxygenase 2 S homeolog): implicated via orthology, IEA based on TET2 (Hsa)
- gstt1.L (glutathione S-transferase theta 1 L homeolog): implicated via orthology, IEA based on GSTT1 (Hsa)
- srsf11.S (serine/arginine-rich splicing factor 11 S homeolog): marker via orthology, IEA based on SRSF11 (Hsa)
- plcb1.L (phospholipase C beta 1 L homeolog): implicated via orthology, IEA based on PLCB1 (Hsa) | marker via orthology, IEA based on PLCB1 (Hsa)
- rap1gap.L (RAP1 GTPase activating protein L homeolog): marker via orthology, IEA based on RAP1GAP (Hsa)
- sall4.S (spalt-like transcription factor 4 S homeolog): implicated via orthology, IEA based on SALL4 (Hsa)
- gata2.S (GATA binding protein 2 S homeolog): implicated via orthology, IEA based on GATA2 (Hsa) | marker via orthology, IEA based on GATA2 (Hsa)
- gfi1.L (growth factor independent 1 transcription repressor L homeolog): marker via orthology, IEA based on GFI1 (Hsa)
- tp53.S (tumor protein p53 S homeolog): implicated via orthology, IEA based on TP53 (Hsa)
- gnb1.L (guanine nucleotide binding protein (G protein), beta polypeptide 1 L homeolog): implicated via orthology, IEA based on GNB1 (Hsa)
- idh1.L (isocitrate dehydrogenase 1 (NADP+) L homeolog): implicated via orthology, IEA based on IDH1 (Hsa)
- nras.L (neuroblastoma RAS viral (v-ras) oncogene homolog L homeolog): implicated via orthology, IEA based on NRAS (Hsa)
- tnf.S (tumor necrosis factor S homeolog): marker via orthology, IEA based on TNF (Hsa)
- fas.S (Fas cell surface death receptor S homeolog): marker via orthology, IEA based on FAS (Hsa)
- sall4.L (spalt-like transcription factor 4 L homeolog): implicated via orthology, IEA based on SALL4 (Hsa)
- sf3b1.S (splicing factor 3b subunit 1 S homeolog): implicated via orthology, IEA based on SF3B1 (Hsa)
- zfpm2.S (zinc finger protein, FOG family member 2 S homeolog): implicated via orthology, IEA based on ZFPM2 (Hsa)
- gstm1.S (glutathione S-transferase mu 1 S homeolog): implicated via orthology, IEA based on GSTM1 (Hsa)
- ezh2.S (enhancer of zeste 2 polycomb repressive complex 2 subunit S homeolog): implicated via orthology, IEA based on EZH2 (Hsa)
- tert.L (telomerase reverse transcriptase L homeolog): marker via orthology, IEA based on TERT (Hsa)
- tp53.L (tumor protein p53 L homeolog): implicated via orthology, IEA based on TP53 (Hsa)
- ercc2.L (excision repair cross-complementation group 2 L homeolog): implicated via orthology, IEA based on ERCC2 (Hsa)
- mdm2.L (MDM2 proto-oncogene L homeolog): implicated via orthology, IEA based on MDM2 (Hsa)
- faslg.S (Fas ligand S homeolog): marker via orthology, IEA based on FASLG (Hsa)
- zfpm2.L (zinc finger protein, FOG family member 2 L homeolog): implicated via orthology, IEA based on ZFPM2 (Hsa)
- arpc1b.L (actin related protein 2/3 complex subunit 1B L homeolog): implicated via orthology, IEA based on ARPC1B (Hsa)
- cd40.L (CD40 molecule, TNF receptor superfamily member 5 L homeolog): marker via orthology, IEA based on CD40 (Hsa)
- slc22a5.L (solute carrier family 22 member 5 L homeolog): marker via orthology, IEA based on SLC22A5 (Hsa)
- cdkn2b.S (cyclin-dependent kinase inhibitor 2B S homeolog): implicated via orthology, IEA based on CDKN2B (Hsa)
- nqo1.L (NAD(P)H dehydrogenase, quinone 1 L homeolog): implicated via orthology, IEA based on NQO1 (Hsa)
- zrsr2.L (zinc finger (CCCH type), RNA binding motif and serine/arginine rich 2 L homeolog): implicated via orthology, IEA based on ZRSR2 (Hsa)
- gfi1.S (growth factor independent 1 transcription repressor S homeolog): marker via orthology, IEA based on GFI1 (Hsa)
- gata1.L (GATA binding protein 1 L homeolog): marker via orthology, IEA based on GATA1 (Hsa)
- gata1.S (GATA binding protein 1 S homeolog): marker via orthology, IEA based on GATA1 (Hsa)
- etv6.S (ETS variant transcription factor 6 S homeolog): implicated via orthology, IEA based on ETV6 (Hsa)
- tnf.L (tumor necrosis factor L homeolog): marker via orthology, IEA based on TNF (Hsa)
- asxl1.S (ASXL transcriptional regulator 1 S homeolog): implicated via orthology, IEA based on ASXL1 (Hsa)
- bcl2l10.S (BCL2 like 10 S homeolog): implicated via orthology, IEA based on BCL2L10 (Hsa)
- mdm2.S (MDM2 proto-oncogene S homeolog): implicated via orthology, IEA based on MDM2 (Hsa)
- gstp1.L (glutathione S-transferase pi 1 L homeolog): implicated via orthology, IEA based on GSTP1 (Hsa)
- gnb1.S (guanine nucleotide binding protein (G protein), beta polypeptide 1 S homeolog): implicated via orthology, IEA based on GNB1 (Hsa)
- idh1.S (isocitrate dehydrogenase 1 (NADP+) S homeolog): implicated via orthology, IEA based on IDH1 (Hsa)
- ddx42.L (DEAD-box helicase 42 L homeolog): marker via orthology, IEA based on DDX42 (Hsa)
- mtrr.L (5-methyltetrahydrofolate-homocysteine methyltransferase reductase L homeolog): implicated via orthology, IEA based on MTRR (Hsa)
- gata2.L (GATA binding protein 2 L homeolog): marker via orthology, IEA based on GATA2 (Hsa) | implicated via orthology, IEA based on GATA2 (Hsa)
- srsf2.S (serine/arginine-rich splicing factor 2 S homeolog): implicated via orthology, IEA based on SRSF2 (Hsa)
- tet2.L (tet methylcytosine dioxygenase 2 L homeolog): implicated via orthology, IEA based on TET2 (Hsa)
- csf3r.L (colony stimulating factor 3 receptor L homeolog): marker via orthology, IEA based on CSF3R (Hsa) | implicated via orthology, IEA based on CSF3R (Hsa)
- cflar.S (CASP8 and FADD like apoptosis regulator S homeolog): marker via orthology, IEA based on CFLAR (Hsa)
- etv6.L (ETS variant transcription factor 6 L homeolog): implicated via orthology, IEA based on ETV6 (Hsa)
- bcl2l10.L (BCL2 like 10 L homeolog): implicated via orthology, IEA based on BCL2L10 (Hsa)
- itgb3.L (integrin subunit beta 3 L homeolog): marker via orthology, IEA based on ITGB3 (Hsa)
- srsf11.L (serine/arginine-rich splicing factor 11 L homeolog): marker via orthology, IEA based on SRSF11 (Hsa)
- sf3b1.L (splicing factor 3b subunit 1 L homeolog): implicated via orthology, IEA based on SF3B1 (Hsa)

Further genes annotated to more specific terms (30):
hspa9.L, slc25a38.L, alas2.S, atrx.L, c3.L, tbxas1.L, slc25a38.S, piga.L, hscb.L, pus1.S, adh5.L, atrx.S, trnt1.L, calr.L, alas2.L, cxcr4.L, glrx5.S, calr.S, tbxas1.S, c3.S, trnt1.S, glrx5.L, abcb7.L, c5.L, cxcr4.S,
pus1.L, hspa9.S, lars2.L, pigt.L, yars2.L
